Organism: Schizosaccharomyces pombe
Source: Gene Ontology annotations
Aspect: biological process
Evidence codes: IBA biological aspect of ancestor; NAS non-traceable author statement

Genes annotated directly (2):
- dbl8 (ATP-dependent RNA helicase Dbl8): involved in, NAS
- dtd1 (D-Tyr-tRNA deacylase): involved in, IBA

Shown not to apply (1):
- ate1 (arginine-tRNA--protein transferase): involved in, NAS

Further genes annotated to more specific terms (166):
abh1, air1, ala1, ats1, bud32, cbr1, cca1, cca2, cgi121, cid14, csl4, cti1, ctu1, ctu2, dar2, deg1, dhp1, dia4, dis3, dph3, drs1, dus1, dus2, dus3, dus4,
elp1, elp2, elp3, elp4, elp5, elp6, exo2, fmt1, frs1, frs2, gon7, grs1, gta1, gta2, gus1, hrs1, ips1, irs1, ism1, kae1, krs1, kti12, lrs1, mrs1, mse1,
msf1, msk1, msm1, mss1, msw1, mtr3, mtr4, nat10, nfs1, nrs1, pcc1, pgp1, pmt1, pop100, pop23, pop4, pop5, pop6, pop7, pop8, ppm2, prs1, pta1, pus1, pus2,
pus3, pus4, pus7, pus9, qng1, qrs1, qtr1, qtr2, rar1, rex1, rit1, rmp1, rpb10, rpb5, rpb6, rpc1, rpc11, rpc53, rpl701, rpp1, rpp21, rpp40, rpr2, rrg8, rrp4,
rrp40, rrp41, rrp42, rrp43, rrp45, rrp46, rrp6, sen15, sen2, sen34, sen54, sla1, slm3, slm5, SPOM_SPAC22H10.05C, SPOM_SPAC24C9.09, SPOM_SPAC29E6.06C, SPOM_SPAC4G8.09, SPOM_SPBC24C6.03, SPOM_SPCC576.06C, srs1, sua5, tad1, tad2, tad3,
tan1, tcd1, thg1, til1, tit1, tol1, tpt1, trl1, trm1, trm10, trm11, trm112, trm12, trm13, trm140, trm141, trm2, trm401, trm402, trm44, trm5, trm6, trm61, trm7, trm732,
trm734, trm8, trm82, trm9, trs1, trz1, trz2, tum1, tyw1, tyw3, uba42, urm1, vrs1, vrs2, wrs1, yrs1

GO term: tRNA metabolic process
The chemical reactions and pathways involving tRNA, transfer RNA, a class of relatively small RNA molecules responsible for mediating the insertion of amino acids into the sequence of nascent polypeptide chains during protein synthesis. Transfer RNA is characterized by the presence of many unusual minor bases, the function of which has not been completely established.
Identifier: GO:0006399
Synonyms: tRNA metabolism
Parent terms: is a RNA metabolic process
Child terms with annotated genes: tRNA processing (106); tRNA transcription (5); tRNA decay (18); tRNA aminoacylation (37); aminoacyl-tRNA metabolism involved in translational fidelity (9)
